Module: M15.105 Inflammation
Species: Homo sapiens
Database: BloodGen3 blood transcription modules
Module aggregate: A35
Method: co-expression across 16 blood transcriptome conditions

Genes (16):
- ATP6V0E1 (ATPase H+ transporting V0 subunit e1)
- ATP6V1E1 (ATPase H+ transporting V1 subunit E1)
- CHIC2 (cysteine rich hydrophobic domain 2)
- CHMP2A (charged multivesicular body protein 2A)
- FGGY (FGGY carbohydrate kinase domain containing)
- HCLS1 (hematopoietic cell-specific Lyn substrate 1)
- LAMTOR5 (late endosomal/lysosomal adaptor, MAPK and MTOR activator 5)
- LILRB2 (leukocyte immunoglobulin like receptor B2)
- MAP3K3 (mitogen-activated protein kinase kinase kinase 3)
- MTX1 (metaxin 1)
- OAT (ornithine aminotransferase)
- PSMB3 (proteasome 20S subunit beta 3)
- RTF2 (replication termination factor 2)
- SRGN (serglycin)
- TALDO1 (transaldolase 1)
- TYROBP (transmembrane immune signaling adaptor TYROBP)
